# maintenance of cell number

Organism: Mus musculus
Source: miEAA, miRPathDB GO Biological process mature

microRNAs (6):
- mmu-miR-1946b
- mmu-miR-3080-3p
- mmu-miR-3092-3p
- mmu-miR-501-5p
- mmu-miR-511-5p
- mmu-miR-532-5p
